Organism: Homo sapiens
Source: miEAA, miRTarBase mature

microRNAs (7):
hsa-miR-4693-3p, hsa-miR-1257, hsa-miR-4717-5p, hsa-miR-124-3p, hsa-miR-335-5p, hsa-miR-4474-3p, hsa-miR-375-3p

microRNA set: ABHD4
